# positive regulation of ryanodine-sensitive calcium-release channel activity by adrenergic receptor signaling pathway involved in positive regulation of cardiac muscle contraction (GO:0086094)

Organism: Homo sapiens
Source: miEAA, GO Annotations mature

microRNAs (1):
hsa-miR-1-3p
